GPC4
Homo sapiens, miEAA, miRTarBase mature

microRNAs (91):
- hsa-miR-362-3p
- hsa-miR-5197-5p
- hsa-miR-329-3p
- hsa-miR-7703
- hsa-miR-215-5p
- hsa-miR-6779-5p
- hsa-miR-4325
- hsa-miR-548i
- hsa-miR-548f-3p
- hsa-miR-6780a-5p
- hsa-miR-548ak
- hsa-miR-548j-3p
- hsa-miR-4728-5p
- hsa-miR-548e-3p
- hsa-miR-548a-3p
- hsa-miR-8064
- hsa-miR-548ar-5p
- hsa-miR-509-5p
- hsa-miR-548aj-3p
- hsa-miR-548x-3p
- hsa-miR-4667-3p
- hsa-miR-26b-5p
- hsa-miR-548ar-3p
- hsa-miR-548av-3p
- hsa-miR-214-5p
- hsa-miR-548o-5p
- hsa-miR-548y
- hsa-miR-548am-5p
- hsa-miR-628-3p
- hsa-miR-1273h-5p
- hsa-miR-548az-3p
- hsa-miR-548au-3p
- hsa-miR-4470
- hsa-miR-6883-5p
- hsa-miR-548ae-3p
- hsa-miR-3689c
- hsa-miR-1233-5p
- hsa-miR-548ad-5p
- hsa-miR-450b-5p
- hsa-miR-548ab
- hsa-miR-548ap-5p
- hsa-miR-548aq-3p
- hsa-miR-6847-3p
- hsa-miR-6778-5p
- hsa-miR-6514-3p
- hsa-miR-507
- hsa-miR-548a-5p
- hsa-miR-6799-5p
- hsa-miR-8485
- hsa-miR-192-5p
- hsa-miR-5003-3p
- hsa-miR-3689b-3p
- hsa-miR-548j-5p
- hsa-miR-325
- hsa-miR-6865-3p
- hsa-miR-548ae-5p
- hsa-miR-30b-3p
- hsa-miR-142-3p
- hsa-miR-7106-5p
- hsa-miR-24-3p
- hsa-miR-548au-5p
- hsa-miR-3680-3p
- hsa-miR-548h-5p
- hsa-miR-4418
- hsa-miR-548d-5p
- hsa-miR-3689a-3p
- hsa-miR-5193
- hsa-miR-125a-3p
- hsa-miR-557
- hsa-miR-548b-5p
- hsa-miR-4284
- hsa-miR-6785-5p
- hsa-miR-548o-3p
- hsa-miR-935
- hsa-miR-3065-3p
- hsa-miR-548c-5p
- hsa-miR-548bb-5p
- hsa-miR-548as-5p
- hsa-miR-411-5p
- hsa-miR-548w
- hsa-miR-548aq-5p
- hsa-miR-6811-3p
- hsa-miR-7977
- hsa-miR-548ah-3p
- hsa-miR-548ay-5p
- hsa-miR-509-3-5p
- hsa-miR-559
- hsa-miR-17-3p
- hsa-miR-149-3p
- hsa-miR-548am-3p
- hsa-miR-548p
